subcutaneous edema
Rattus norvegicus, Rat Genome Database, Mammalian Phenotype annotations

accumulation of watery or serous fluid in the subcutaneous region below the skin

Identifier: MP:0013848
Synonyms: subcutaneous oedema
Parent terms: is a edema; is a abnormal hypodermis morphology

Genes whose perturbation gives this phenotype (1):
- Trpa1 (transient receptor potential cation channel, subfamily A, member 1): PMID:31969645
